Gene list: Kurczynski Casperson syndrome
Species: Homo sapiens
Database: Enrichr library Rare Diseases GeneRIF ARCHS4 Predictions
Set type: genes associated with a disease
Resource: https://www.ncbi.nlm.nih.gov/gene/about-generif

Genes (200):
ABL1, ACTN1, ADAM33, ADAMTS12, ADAMTS2, ADAMTS7, ADAMTSL1, ADGRA2, ADGRL2, AFAP1, ANGPTL2, ANTXR1, APP, ARHGAP35, ARHGEF17, ARHGEF40, ATN1, ATP2B4, BCAR1, CALD1, CALU, CAVIN1, CCDC80, CCN1, CCN2,
CCND1, CD248, CD276, CDC42BPB, CDH11, CEMIP, CKAP4, CLIC4, CLMP, CNOT12, COL11A1, COL12A1, COL16A1, COL18A1, COL1A1, COL1A2, COL4A2, COL5A1, COL5A2, COL6A1, COL6A2, COL6A3, COPZ2, CREB3L1, CRIM1,
CTHRC1, CTIF, CYTH3, DAG1, DBN1, DCHS1, DDR2, DKK3, DOCK1, ECE1, EFEMP2, EHD2, ELN, EMILIN1, EPB41L2, EVC, EXT1, FBLN1, FBLN2, FBLN5, FBN1, FERMT2, FGFR1, FKBP10, FKBP9,
FLNA, FN1, FRMD6, FSTL1, FZD1, FZD2, FZD7, GAS1, GAS6, GPC1, GPR176, GPX8, GREM1, HDLBP, HEG1, HTRA1, IGFBP4, IGFBP6, ISLR, ITGB1, ITGB5, ITGBL1, JCAD, KANK2, KIRREL1,
LAMA4, LAMB1, LAMB2, LAMC1, LLGL1, LOX, LOXL1, LOXL2, LPAR1, LRP1, LTBP1, LTBP2, MAP4, MARVELD1, MFGE8, MMP14, MMP2, MPRIP, MRC2, MRGPRF, MXRA5, MXRA7, MXRA8, MYL9, MYLK,
MYO1C, MYOF, NDST1, NFATC4, NID1, NID2, NLGN2, NOTCH2, NOTCH3, NYNRIN, P3H3, PAMR1, PARVA, PCDH18, PCOLCE, PDGFRB, PDLIM7, PIP5K1C, PLOD1, PLXNA1, POFUT2, PRRX1, PRRX2, PTK7, PTPRS,
PXDN, RAB11FIP5, RAI14, RCN3, RECK, SASH1, SCARF2, SEC61A1, SELENON, SEPTIN11, SERPINH1, SFRP1, SH3BP4, SH3PXD2A, SH3PXD2B, SHC1, SKI, SLC12A4, SLIT3, SNX33, SPARC, SSC5D, STC2, SYDE1, TAGLN,
TEAD1, TEAD2, TEAD3, TENM3, THBS1, THBS2, THY1, TIMP2, TMEM184B, TNC, TPM4, TRAM2, TRIO, TSPAN9, TTYH3, TWIST2, VASN, VCL, VEGFC, VIM, WNT5B, WWC2, YAP1, ZC3H7B, ZCCHC24
